GO term: negative regulation of negative chemotaxis
Species: Homo sapiens
Database: Gene Ontology annotations
Description: Any process that stops, prevents, or reduces the frequency, rate or extent of the directed movement of a motile cell or organism towards a lower concentration in a concentration gradient of a specific chemical.
Identifier: GO:0050925
Synonyms: down regulation of negative chemotaxis; down-regulation of negative chemotaxis; downregulation of negative chemotaxis
Parent terms: is a negative regulation of chemotaxis; is a regulation of negative chemotaxis
Regulates: negatively regulates negative chemotaxis
Aspect: biological process
Evidence codes: IDA direct assay; IEA electronic annotation

Genes annotated directly (3):
- ROBO1 (roundabout guidance receptor 1): involved in, IDA PMID:11748139; IEA
- ROBO2 (roundabout guidance receptor 2): involved in, IDA PMID:11748139; IEA
- ROBO3 (roundabout guidance receptor 3): involved in, IEA
